Organism: Homo sapiens
Source: ChEA3 tissue library, heart
Content: genes co-expressed with the factor in samples of this tissue

Co-expressed genes (300):
NTS, TMPRSS11E, EVX1, MIXL1, GSC, TBXT, MSGN1, CER1, TNS4, DLL3, DKK4, HMX1, TBX6, WNT3A, GAL, FGF17, NOTUM, SHISAL2B, ZIC2, GLIPR1L1, LHX1, GRP, MMP9, EOMES, ARHGAP40,
MEPE, MESP2, HPDL, TAGLN3, MIR9-1HG, LZTS1, KCNF1, GAPDHP37, CDX4, TUBB2B, SPATA16, MESP1, GAPDHP46, SFN, DLX2, BARX1, CHGA, GAPDHP44, WNT8A, SNAI1, PYDC1, NODAL, NUDT15, OCIAD2, FZD10,
EMX1, RIPPLY2, SMIM24, RP11-44N17.1, CTD-2311M21.2, LTB, GAPDHP63, CA2, CYP26A1, TCF7, KRT16P1, CORO2A, EBI3, SLC32A1, LIMD2, CDX2, GRM4, TRBC2, SOX14, CAPG, UPP1, OR52A1, LGALS7B, CDX1, GAPDHP29,
TUBB2A, MAGEB17, LLNLF-173C4.2, F2RL1, SEMG1, VGF, GNG4, SYT5, ZNF165, HLA-G, KRT16P3, ADRA2C, PLAU, C1orf94, FGF4, C19orf33, BCL2L12, BAIAP3, PRR23D1, RTBDN, PTPRN, DRD5, PDE6G, MSX1, RFPL2,
CLDN7, POU2F3, TUBB3, KCNK17, GARIN1B, HMGA1, ZAP70, FKBP1B, SLC7A10, STMN4, ETV4, DUSP4, SDR16C5, INA, APLNR, SUSD3, SPINT1, SOCS1, PAEP, NECAB2, TLX3, CNGA4, PALM3, KRT16P2, KIF21B,
LSR, EPHA1, MAB21L4, ATP12A, SNCB, MMP13, ST14, TTC9, RASGEF1A, DPEP3, RPSAP53, RBP1, KLK6, KRT75, SPANXC, ORAI1, CRYBB1, RTP1, RRP9, GDAP1L1, GPR143, AADACL3, KCNG1, CD164L2, CHRNA9,
KLC3, LPO, RCE1, PPP2R2C, PKP3, ABRACL, C7orf57, ZFP42, GJB3, LYPD3, IL11, CD1D, HSPA8P8, CLMB, GH2, RAB38, PKMYT1, RPL5P8, ENTPD2, AC019097.7, RP11-147K6.2, RP11-624L12.1, TMEM132D, RAB25, SOX15,
AF165138.7, CDC20P1, PHOX2A, RPL29P2, VRTN, EPHX3, CLDN3, ADGRB1, CTB-147C22.3, SP7, KCNH8, KDF1, GPR87, PYCARD, CENPW, TUBA1C, PSRC1, AC018738.2, CDC20, SC22CB-1E7.1, CNTFR, MIS18A, KCNQ2, EPCAM, GAPDHP65,
GAD1, GBX2, TMEM92, SERPINB9, PHLDA2, GABRD, DLX4, TUBB2BP1, MATN4, RP11-627K11.1, UBE2S, GRIK4, RAX, KCNK12, L1CAM, RP11-34P13.15, QPCT, ECE2, C19orf84, PIMREG, FBXO2, POLR1G, CRMP1, PADI3, DMRT3,
RPL8, RAD51, RPL39L, CDCA8, AP1M2, TGIF1, DENND1C, OTX2, FUOM, HOXA1, RNASEH2A, ANO9, PRSS8, PRELID1P1, LSM2, SNRPD1, NUDT1, RP4-765C7.2, RGS10, RESP18, GALE, CDCA4, SNRPF, GRHL3, ZNF581,
CRB3, RP11-864N7.2, APRT, FSCN1, DMRT1, KREMEN2, JPT1, ANKRD33, KLRG2, RPS3AP47, UNC5A, PCDH11X, PLSCR2, HMGA1P1, FBL, SSC4D, UBE2SP2, STX3, TRIML2, ENO2, B3GAT1, CTC-458A3.1, RPSAP11, TAC1, PKM,
ACTG1, LSM6, SOX17, WNT3, EEF1A1P17, UNC93B6, HOXB8, AC079250.1, UBE2C, CDC42BPG, KRTCAP3, CRYGD, GMPSP1, TESMIN, ARL4D, RTN4R, NGEF, NCAN, RP11-169K16.8, APOC1, RPS2P7, RP1-228H13.1, LMTK3, RP11-51O6.1, FBXL16

Transcription factor: SP5 (Sp5 transcription factor)
